# abnormal microglial cell chemotaxis

Organism: Mus musculus
Source: Mouse Genome Informatics, Mammalian Phenotype annotations of single-gene genotypes

anomaly in the movement of a microglial cell guided by a specific chemical concentration gradient

Genes whose perturbation gives this phenotype (2):
- Dock10 (dedicator of cytokinesis 10): Dock10<tm1Thar>/Dock10<tm1Thar> PMID:32241915
- Ndrg2 (N-myc downstream regulated gene 2): Ndrg2<tm1.1Hori>/Ndrg2<tm1.1Hori> PMID:24697507

Identifier: MP:0010761
Synonyms: abnormal microglial cell migration
Parent terms: is a abnormal microglial cell physiology; is a abnormal macrophage chemotaxis
